Organism: Drosophila melanogaster
Source: Alliance of Genome Resources curated wild-type expression

Genes expressed here (1):
- Tdc2 (Tyrosine decarboxylase 2): (adult stage, in situ reporter) PMID:23103875

Structure: octopaminergic VUMa2 neuron
Octopaminergic neuron of the VUMa cluster with bilaterally symmetrical projections that branch from the primary neurite at the region ventrolateral to the esophagus foramen (Busch et al., 2009). In each hemisphere, it extends to the posterior margin of the antennal lobe and bifurcates (Busch et al., 2009). One branch ramifies within the antennal lobe, with panglomerular arborization (Bates et al., 2020) and runs further to the anterior subesophageal ganglion (Busch et al., 2009). The second branch joins the medial antennal lobe tract and innervates the lateral horn (Busch et al., 2009; Bates et al., 2020). In addition, there are numerous terminals in the calyx of the mushroom body (Busch et al., 2009). There are two neurons of this type (Aso et al., 2014; Bates et al., 2020). They develop from the larval OAN-a1 and OAN-a2 neurons (maxillary and mandibular sVUM1 neurons) (Truman et al., 2023).
Identifier: FBbt:00110157
Synonyms: AL.GNG-OA-VUMa2; OA-VUM2a; OA-VUMa2; octopamine - ventral unpaired median anterior neuron 2; ventral unpaired median octopaminergic anterior neuron 2
Parent terms: is a ventral ectoderm derivative; is a mesectodermal derivative; is a mushroom body octopaminergic neuron; is a adult panglomerular antennal lobe projection neuron; is a adult multiglomerular antennal lobe projection neuron of SEZ; is a bilateral antennal lobe projection neuron; is a primary interneuron; is a antennal lobe projection neuron to mushroom body; is a adult antennal lobe projection neuron to lateral horn; is a medial antennal lobe tract projection neuron; is a octopaminergic VUMa neuron
